Organism: Homo sapiens
Source: Harmonizome dataset GeneRIF Biological Term Annotations
Set type: biological term
Association: gene-biological term associations from literature-supported statements describing functions of genes
Measurement: association by literature curation

Genes (8):
BMP7, EWSR1, NR4A3, PLAG1, PLAGL1, SIX3, TFG, VDR

Set: extraskeletal
